# embryonic hindgut morphogenesis (GO:0048619)

Organism: Homo sapiens
Source: miEAA, GO Annotations indirect mature

microRNAs (2):
- hsa-miR-124-3p
- hsa-miR-335-5p
